Presomitic Mesodermal cell/Somites(mesoderm), Embryonic stem cell
Mus musculus, CellMarker 2.0

Papers: Reconstruction of dynamic regulatory networks reveals signaling-induced topology changes associated with germ layer specification. Stem cell reports 2022 (PMID 35090587)
Tissue: Embryonic stem cell
Condition: normal

Marker genes (1):
- Mesp1 (mesoderm posterior 1): experiment (PMID 35090587)
